# meiosis I spindle assembly checkpoint signaling

Organism: Nakaseomyces glabratus CBS 138
Source: Gene Ontology annotations
Aspect: biological process
Evidence codes: IEA electronic annotation

Any spindle assembly checkpoint that is involved in meiosis I.

Genes annotated directly (2):
- CAGL0J01089g: acts upstream of or within, IEA
- CAGL0I08899g: acts upstream of or within, IEA

Identifier: GO:1905318
Synonyms: meiosis I spindle assembly checkpoint
Parent terms: is a meiotic spindle assembly checkpoint signaling; is a negative regulation of meiosis I
